Gene list: Temporal association areas
Species: Mus musculus
Database: Enrichr library Allen Brain Atlas
Set type: genes expressed above or below the brain average in a brain structure
Resource: http://www.brain-map.org/

Up-regulated or higher (301):
Abca6, Abhd14b, Abl1, Abtb1, Acap1, Adam17, Adam7, Adamts9, Adgrg2, Agbl1, Ager, Akap1, Akirin1, Alg6, Ambra1, Ammecr1l, Anapc7, Angpt1, Ankrd42, Apbb1, Arf4, Arhgap19, Arhgap26, Arid4b, Arx,
Astl, Atp13a1, Baiap2l2, Barx2, Baz2a, Bmal1, Bmal2, Bmp8a, Bnip3l, Bpifb3, Bysl, C16ORF92, C17ORF58, C19ORF81, C1ORF177, C4ORF33, Cables1, Camk1g, Casp4, Casp7, Cav2, Ccdc138, Ccdc70, Ccl5, Ccn1,
Ccnc, Cd1d1, Cd300lb, Cd44, Cdca2, Cdk15, Cdt1, Chac1, Chek1, Chek2, Churc1, Cldn8, Cldn9, Cpped1, Crk, Ctsg, Cxcr1, Cxcr4, Ahrr, Cyp7a1, Cyp8b1, Dab2ip, Dbt, Dcaf5, Ddx25,
Ddx42, Ddx54, Dnajc21, Dpy30, Dr1, Drc4, Dusp26, Dzip3, Eci2, Eed, Eeig1, Efhb, Efhd2, Eif2ak4, Eif2b4, Elf2, Ergic1, Esrp1, Fadd, Fam174a, Fbf1, Fbrs, Ferd3l, Ftsj3, Gart,
Gcc1, Gdf5, Gdf7, Gimap8, Glis1, Gmeb1, Gmip, Gmpr2, Gnpnat1, Gosr1, Gpd2, Gpkow, Gpr21, Gpr61, Grm3, Grpr, Gstm2, Gtf2h4, H13, Hand1, Haus2, Hic1, Hif1a, Ifngr1, Ift172,
Ift56, Irak1, Irx6, Itga2b, Jag2, Jsrp1, Elk3, Kel, KIAA0101, KIAA1462, Klf5, L3mbtl3, Lhfpl1, Lima1, Llgl2, Lrit2, Lrrc32, Lrwd1, Luzp2, Lyar, Lysmd4, Macrod2, Man2b1, Mapk14, Mcm7,
Mdfic, Men1, Mindy4, Mmadhc, Mpdu1, Msc, Msl3, Myct1, Myl4, Myo9b, Nap1l3, Ncoa2, Nfatc4, Nfyb, Nme4, Nmur2, Nop56, Nos3, Nr3c1, Nudcd3, Nudt14, Obi1, Obscn, Or51i2, Otol1,
P4ha3, Pabpn1l, Pard6b, Pcf11, Pdlim1, Per2, Pex11a, Pik3r5, Pitx2, Plaat5, Plaur, Plin2, Podnl1, Polq, Rpa2, Polr1h, Polr3h, Ppan, Ppef1, Ppid, Ppp1r10, Ppp1r15b, Ppp4r3b, Ppp6c, Ppwd1,
Prpf39, Ptcra, Ptpn9, Ptrh1, Ptrh2, Rab20, Rbck1, Rbm15b, Rbm19, Rcsd1, Rgs3, Rhbdf1, Ros1, Rph3al, Rps27a, Rtf1, Rxfp1, Rxrb, Saa1, Samd4b, Samd7, Sap18, Satb1, Scn11a, Sec14l2,
Sec16a, Sec22a, Sfrp4, Sgk2, Sh3gl3, Siglecg, Slc10a7, Slc30a4, Slc30a7, Slc49a4, Slc72a1, Slc9a4, Smg7, Snrnp27, Snx5, Sp4, Spata24, Spink5, Srms, Srp14, Srp54a, Ssh1, Ssr4, Stom, Strc,
Syt13, Tas1r1, Tbc1d19, Tbl1x, TCTE3, Tent2, Tesmin, Tfpt, Tgfb3, Timm8b, Tkfc, Tmem11, Tmem247, Tmem9, Tnnt3, Tnpo3, Trim56, Trpc4ap, Tut1, Txndc15, Ubiad1, Ubox5, Uimc1, Uncx, Usp10,
Usp13, Vezf1, Washc3, Wdr33, Wnt9a, Wrap53, Wwc2, Wwtr1, Xcl1, Yipf3, Yju2, Yme1l1, Ywhab, Zbtb33, Zc3h14, Zc3h6, Zfp366, Zfp428, Zfp524, Zfp560, Zfp593, Zfp598, ZNF280B, ZNF43, ZNF648,
ZNF790

Down-regulated or lower (300):
Pdk4, Inca1, Pdp2, Zfp263, Mcm8, Reep4, Lrrc20, Golgb1, Slc9a8, Slc25a15, Trpm5, Gp1ba, Hook3, Telo2, Marchf3, Or1m1, Fbxw10, Slc35a3, Enpp4, Tktl1, Cd5l, Poc1b, Armc7, Mark4, Usp42,
Ttll12, Trim50, Lrrc49, Pknox1, Rnf216, Tchp, Tfap4, Gk2, Slc30a10, Ric8b, Pkd2l2, Slc26a5, Tm4sf20, Hemgn, Atad5, Liph, Incenp, Dnajb4, Serp1, Gabrg1, Upk3b, Adamdec1, Mettl21a, Gch1, Aldh1l1,
Apof, Cela1, Tmx1, Fchsd1, Med8, Nt5c3, Zfand5, GZMH, Hacl1, Lrig1, Mael, REG1B, KIAA0040, C10ORF11, C20ORF141, Fbln1, Slc5a8, Fxyd4, Apool, Or52h1, Ostc, Rbbp5, Ift52, Det1, Cd8b1,
Pax5, Amacr, Frrs1, Anxa9, Bet1, Dhrs9, Nat1, Fbxo36, Prkaa1, Cyp1b1, Abhd4, Amdhd2, Kirrel2, Sft2d2, Rubcnl, Arrdc5, Ppp4r1, Rassf9, Mepce, Tcf7l1, Cmklr2, Flt1, Slc34a1, Zbp1, Ufc1,
Tifa, Pank2, Mbl2, Fkbp9, Ptbp2, Rlbp1, Dnmt3b, Higd1a, Gpr139, Hectd3, Paqr6, Riok2, Oc90, Bmp6, Gpha2, Pcolce2, Cdkal1, Pi4k2b, Actl7b, Capn9, Tmem176a, Mpnd, Dcp1b, C16ORF52, Adam28,
Pld5, Pdik1l, Il7, Hapln2, Zfhx3, Tap2, Peli3, Suv39h2, Nanp, Zfp30, Haus1, Nans, Caprin2, Clca2, Arpc2, Cachd1, Rsu1, C8ORF58, Impg2, Amy2b, Tmem186, Dhrs7c, Rcbtb2, Hsd17b2, Chpt1,
Tmcc3, Cacna1c, Acmsd, Masp2, Glo1, Scpep1, Mid1, Derl3, Mtm1, Neurl2, FAM127A, OR51T1, Axin1, Bcs1l, Zfand2b, Adat1, Polr2b, Znrf4, Pate2, Chd7, LOC100129924, Zswim5, Sdc4, Rab13, Rbp3,
Or2ag1, Asb1, Klhl34, Itih5, Slc35f2, Kctd9, Fabp5, Idh2, Zfand2a, Rbbp6, Smtn, Pik3r4, Hdc, Dcstamp, Krt5, Tstd2, Pabpc4, Or8i2, Mycbpap, Lmod2, Rtl3, Srd5a2, Fbxl13, Tmco1, Atp2c1,
Ier3ip1, Adi1, Hhat, Styxl1, Noto, Slc33a2, Psmg2, Lair1, Sycp2, Glp1r, C6ORF118, Morn3, Pwwp3a, Lgals3, Zfp276, Pappa2, Ptx4, Ly6g6d, Plp2, Dclre1b, Fpgs, CYP4F12, Pex7, Glb1l, Dnm2,
C1galt1, Zfhx4, Angel2, Spesp1, Birc3, Ccdc127, TAS2R60, Gli1, Tnfsf13b, Nlrp3, Mtr, Foxi3, Mylk, Dhrs13, Cd302, Lgals3bp, Tmem53, Tnfsf14, C3ORF52, Dnajc19, Trim31, Ano1, Usp51, Ttpa, Ovca2,
Fbxo8, Nfatc1, Fbxo5, Trim9, Sema7a, Napepld, Ms4a7, Mefv, Trnt1, Txlng, Tmx3, Lysmd3, Lamp2, ZNF205, Ifit1bl2, Angptl4, Uqcrq, CYP2C18, Entpd2, Glra1, Exosc3, Btbd16, Mtss1, Calr3, Ctrc,
Lrat, Slamf7, Slc15a5, Eras, Grm6, Ahsg, Lpo, Stk24, Neu2, Tmf1, Ldlr, Teddm1a, Eppin, Ebf3, Myoc, Pnp, Ppp4c, Immp2l, Sfr1, Eif6, Cib1, Gli2, Dlec1, H1f6, Kyat1
